# methylmalonic aciduria due to methylmalonyl-CoA mutase deficiency

Organism: Xenopus tropicalis
Source: Alliance of Genome Resources disease annotations
Evidence codes: IEA electronic annotation

A methylmalonic acidemia characterized by accumulation of methylmalonic acid in the blood that is unresponsive to vitamn B12 therapy and that has material basis in mutation in the MUT gene on chromosome 6p12.3.

Associated genes (1):
- mmut (methylmalonyl-CoA mutase): implicated via orthology, IEA based on MMUT (Hsa), Mmut (Mmu)

Identifier: DOID:0060740
Synonyms: MAMM; methylmalonic acidemia due to methylmalonyl-CoA mutase deficiency; MMA due to MCM Deficiency; vitamin B12-unresponsive methylmalonic aciduria
Parent terms: is a methylmalonic acidemia
